Organism: Homo sapiens
Source: MSigDB 2026.2.Hs, GO biological process

Members (30):
HAX1 KDM1A PRDM16 LYN LEF1 SRP54 HCLS1 GATA2 RARA CEBPE INPP5D TRIB1 TAL1 CBFA2T3 CSF3 TESC CLPB C1QC GATA1 STAT5A EVI2B CEBPA LBR JAGN1 BAP1
CEACAM1 ADIPOQ IL5 RUNX1 MIR486-1

Gene set: GOBP_GRANULOCYTE_DIFFERENTIATION
granulocyte differentiation
Exact source: GO:0030851
